GO term: endosome to plasma membrane transport vesicle
Species: Homo sapiens
Database: Gene Ontology annotations
Description: A transport vesicle that mediates transport from the endosome to the plasma membrane, and fuses with the plasma membrane to deliver lipids and membrane proteins to the plasma membrane and to release various cargo molecules, such as proteins or hormones, by exocytosis.
Identifier: GO:0070381
Synonyms: endosome to plasma membrane constitutive secretory pathway transport vesicle; endosome-plasma membrane transport vesicle
Parent terms: is a exocytic vesicle
Aspect: cellular component
Evidence codes: IDA direct assay

Genes annotated directly (3):
- APP (amyloid beta precursor protein): located in, IDA (part of cerebral cortex endothelial cell) PMID:26005850
- PICALM (phosphatidylinositol binding clathrin assembly protein): located in, IDA (part of cerebral cortex endothelial cell) PMID:26005850
- RAB6A (RAB6A, member RAS oncogene family): located in, IDA (part of epithelial cell) PMID:24859005
